Organism: Mus musculus
Source: Alliance of Genome Resources curated wild-type expression
Aspect: anatomical structure

Genes expressed here (4):
- Meis1 (Meis homeobox 1): (TS19, RNA in situ) PMID:12441290
- Mmp17 (matrix metallopeptidase 17): (TS19, knock-in reporter) PMID:28926609
- Mir140 (microRNA 140): (TS19, RNA in situ) PMID:16828749
- Meis2 (Meis homeobox 2): (TS19, RNA in situ) PMID:12441290

Further genes annotated to more specific terms (14):
Dbx2, Dlk2, Epha4, Frzb, Lmx1b, Nav2, Papss2, Pitx2, Ran, Shh, Sox9, Tbx4, Wnt11, Zic5

Structure: future leg
Identifier: EMAPA:17253
Parent terms: part of hindlimb bud
Child terms with annotated genes: future leg ectoderm (1); future leg mesenchyme (13)
